axonemal microtubule doublet inner sheath
Homo sapiens, Gene Ontology annotations

A structural network of microtubule inner proteins (MIPs) located inside the lumens of the A and B tubules of the axonemal microtuble doublet that helps stabilize the doublet microtubule.

Identifier: GO:0160110
Parent terms: is a cellular anatomical structure; part of axonemal doublet microtubule
Child terms with annotated genes: axonemal A tubule inner sheath (31); axonemal B tubule inner sheath (13)
Aspect: cellular component
Evidence codes: IEA electronic annotation; ISS sequence or structural similarity

Genes annotated directly (2):
- SPACA9 (sperm acrosome associated 9): is active in, ISS; IEA
- TSSK6 (testis specific serine kinase 6): is active in, ISS; IEA

Further genes annotated to more specific terms (44):
PACRG, CFAP20, SPMIP11, CFAP276, CFAP95, NME7, CFAP126, TEKTIP1, SPMIP6, SPMIP9, TEKTL1, EFHC2, CFAP45, ENKUR, CFAP90, PIERCE1, TEKT4, CIMIP2C, RIBC1, SPMIP10, EFCAB6, RIBC2, CFAP210, DUSP21, CFAP161,
SPMIP8, CFAP141, TEKT1, PIERCE2, SAXO4, CFAP53, TEKT3, TEKT5, EFHB, CFAP68, CFAP77, MNS1, CFAP144, CFAP107, CIMIP2A, EFHC1, TEKT2, CFAP52, SPAG8
